Organism: Homo sapiens
Source: Harmonizome dataset Achilles Cell Line Gene Essentiality Profiles
Set type: cell line
Association: gene-cell line associations by sensitivity of cell line to gene knockdown
Measurement: relative cell proliferation

Increased fitness (93):
- WFDC11 (WAP four-disulfide core domain 11)
- OXSR1 (oxidative stress responsive kinase 1)
- YWHAZ (tyrosine 3-monooxygenase/tryptophan 5-monooxygenase activation protein zeta)
- ST6GALNAC2 (ST6 N-acetylgalactosaminide alpha-2,6-sialyltransferase 2)
- PAPOLG (poly(A) polymerase gamma)
- MAST4 (microtubule associated serine/threonine kinase family member 4)
- IFNA6 (interferon alpha 6)
- GALK2 (galactokinase 2)
- NDST3 (N-deacetylase and N-sulfotransferase 3)
- SRD5A1 (steroid 5 alpha-reductase 1)
- ANXA3 (annexin A3)
- ZNF689 (zinc finger protein 689)
- FBH1 (F-box DNA helicase 1)
- ATP11A (ATPase phospholipid transporting 11A)
- ABAT (4-aminobutyrate aminotransferase)
- DNAJC10 (DnaJ heat shock protein family (Hsp40) member C10)
- CYP8B1 (cytochrome P450 family 8 subfamily B member 1)
- CIB4 (calcium and integrin binding family member 4)
- DHRS13 (dehydrogenase/reductase 13)
- NDUFB3 (NADH:ubiquinone oxidoreductase subunit B3)
- CAPN7 (calpain 7)
- TRPV5 (transient receptor potential cation channel subfamily V member 5)
- SH3TC1 (SH3 domain and tetratricopeptide repeats 1)
- ADCK1 (aarF domain containing kinase 1)
- MBD2 (methyl-CpG binding domain protein 2)
- DTNB (dystrobrevin beta)
- NCBP3 (nuclear cap binding subunit 3)
- PPFIA2 (PPFI scaffold protein A2)
- CBL (Cbl proto-oncogene)
- CABP5 (calcium binding protein 5)
- ARG2 (arginase 2)
- PLOD1 (procollagen-lysine,2-oxoglutarate 5-dioxygenase 1)
- FRK (fyn related Src family tyrosine kinase)
- IFNA10 (interferon alpha 10)
- HLA-DQB2 (major histocompatibility complex, class II, DQ beta 2)
- LILRA3 (leukocyte immunoglobulin like receptor A3)
- REPIN1 (replication initiator 1)
- SLC12A8 (solute carrier family 12 member 8)
- GNGT2 (G protein subunit gamma transducin 2)
- IL17RB (interleukin 17 receptor B)
- ABCA5 (ATP binding cassette subfamily A member 5)
- CXCR6 (C-X-C motif chemokine receptor 6)
- SERTAD3 (SERTA domain containing 3)
- H1-8 (H1.8 linker histone)
- ZNF439 (zinc finger protein 439)
- XYLB (xylulokinase)
- IL17C (interleukin 17C)
- PDS5B (PDS5 cohesin associated factor B)
- TRIM7 (tripartite motif containing 7)
- COTL1 (coactosin like F-actin binding protein 1)
- GFPT2 (glutamine--fructose-6-phosphate transaminase 2)
- TMEM126B (transmembrane protein 126B)
- ZNF282 (zinc finger protein 282)
- KCNJ10 (potassium inwardly rectifying channel subfamily J member 10)
- CHRD (chordin)
- DRC8 (dynein regulatory complex subunit 8)
- CHRFAM7A (CHRNA7 (exons 5-10) and FAM7A (exons A-E) fusion)
- AHR (aryl hydrocarbon receptor)
- CPB2 (carboxypeptidase B2)
- C4BPB (complement component 4 binding protein beta)
- OR4D11 (olfactory receptor family 4 subfamily D member 11)
- DPYS (dihydropyrimidinase)
- PURA (purine rich element binding protein A)
- CCNE2 (cyclin E2)
- UBB (ubiquitin B)
- TUBB4A (tubulin beta 4A class IVa)
- ADRB2 (adrenoceptor beta 2)
- S100B (S100 calcium binding protein B)
- TNFRSF13C (TNF receptor superfamily member 13C)
- RHAG (Rh associated glycoprotein)
- MPPED1 (metallophosphoesterase domain containing 1)
- GH1 (growth hormone 1)
- UHMK1 (U2AF homology motif kinase 1)
- CST2 (cystatin SA)
- CITED4 (Cbp/p300 interacting transactivator with ED-rich tail 4)
- CAPS2 (calcyphosine 2)
- PPP1R16A (protein phosphatase 1 regulatory subunit 16A)
- ZMYND11 (zinc finger MYND-type containing 11)
- RABGGTA (Rab geranylgeranyltransferase subunit alpha)
- FGF22 (fibroblast growth factor 22)
- CD4 (CD4 molecule)
- SLC6A18 (solute carrier family 6 member 18)
- AVIL (advillin)
- PABPN1 (poly(A) binding protein nuclear 1)
- PGM3 (phosphoglucomutase 3)
- TMPRSS5 (transmembrane serine protease 5)
- EED (embryonic ectoderm development)
- PPP1CA (protein phosphatase 1 catalytic subunit alpha)
- AOC2 (amine oxidase copper containing 2)
- CTNNB1 (catenin beta 1)
- REG1B (regenerating family member 1 beta)
- TSPAN17 (tetraspanin 17)
- C14orf39 (chromosome 14 open reading frame 39)

Decreased fitness (186):
URM1, POLR2B, GTF3A, GTSE1, TACC3, STAT6, SNRPA, RAC1, PSMD12, AP2S1, RPN1, NUP54, SIN3A, FAM13A, TPR, GAK, WNT7B, CHRNB1, CCNL1, CKAP5, CLNS1A, ACTB, NSD3, PPIL1, ERCC2,
RUVBL1, LRP6, SMAD9, PRPF3, NR1I2, ASNS, THOC7, PMPCA, POP5, ELP4, TGFBR1, P2RY6, LOC442028, GTF2F1, CRADD, BTG2, SP8, TMED3, LMNB1, RFC2, IL20, DDOST, NUP58, SEC24B, SPRYD7,
PSMC5, NT5C2, MYCBP2, SRRM1, BCAS2, SPPL2A, CASP7, RRM1, NME1, SMU1, RBBP4, LENG8, SNRPD1, TXNL4A, ATP6V0C, FUBP3, CTDNEP1, PRMT1, FRAS1, PSMD13, SNRNP200, HLA-E, MYL12A, SLAMF7, ABCB7,
PSMC2, ETV1, RBM39, RAB10, SMC1A, TRIM48, WNT2B, FBXO11, RRN3, SLC17A5, DDX51, MMP28, DIMT1, FKBP1A, TOP1, DIP2A, ZNF160, FDPS, SNRPG, LIN52, CASP6, ANTXR2, GJC1, CSF2RA, CPQ,
PSMD3, GTPBP4, NUP205, GPN3, ZBTB24, SCRT1, ASGR1, PEX5, DGKB, POLR1B, MAD2L1, BIRC6, NR0B2, SGK1, SLC5A11, PRPF8, AKR7A2P1, DMBX1, ILF2, CWC22, PPFIA1, ATP6V1D, ARFGAP3, RRM2, IL4,
PAFAH1B1, PDAP1, CTR9, EXOSC8, TBP, NEK5, ACTR3, U2AF2, MAT1A, POLR2D, UBA3, BRAP, KAT8, ATP1A2, LIG3, LRSAM1, SAE1, SNRPE, USPL1, LSM7, CPPED1, PRPF38B, ATP6V1B2, PPRC1, LANCL2,
EEF1A1, ERH, HTT, SMAD4, GLE1, NPC1, HGS, MYL12B, IDH2, SNAPC1, RPA3, ZNF681, RAN, ROGDI, CHID1, CCL5, ERCC6L, ARHGEF25, PHF3, ZNF140, ZNF468, MBNL1, PRPF31, TXN, ARF1,
CARS1, RAP1GDS1, PRP4K, USP14, SNW1, ZNF738, GFPT1, SRSF3, U2SURP, ZNF701, SUPT6H

Gene set: TE10
A immortal human esophagus-derived cell line cell that has the characteristics: Human cell line derived from esophageal cancer. Highly differentiated squamous cell carcinoma. TKG0261(Deposited from Tohoku Univ.). (Cell Line Ontology, CLO_0051372)
